# GOBP_HOMOPHILIC_CELL_CELL_ADHESION

Organism: Mus musculus
Source: MSigDB 2026.2.Mm, GO biological process

homophilic cell-cell adhesion

Members (173):
L1cam, Pcdhb2, Ret, Clstn2, Pcdhgb2, Celsr1, Sdk2, Pcdh10, Dsc3, Dsg3, Sdk1, Cdhr3, Pcdhgc5, Pcdh8, Cdhr18, Celsr2, Clstn1, Pcdhac1, Dsg4, Cadm1, Plxnb2, Pcdhb18, Tenm3, Cdhr5, Celsr3,
Pcdhb19, Pcdhgb5, Pcdhgb1, Pcdh18, Igsf23, Cntn6, Cdh20, Ptpn23, Pcdhb15, Pcdhac2, Pcdha12, Pcdhb17, Palld, Cdhr4, Cadm3, Cdh3, Pcdhga11, Cdh18, Mypn, Pcdhb22, Pcdhb10, Cdhr17, Dscam, Pcdhga3, Emb,
Nptn, Pcdha10, Pcdhb21, Pcdhga6, Pcdhb16, Robo1, Cdh19, Pcdhb6, Cdh15, Pcdh15, Cdh7, Ceacam5, Pcdhgb7, Igsf9b, Dchs2, Dsg1a, Pcdhga12, Pcdha1, Pcdhb8, Pcdhga5, Cdhr1, Pcdhb9, Cdh10, Myot, Pcdhga10,
Dsg1b, Pcdh1, Pcdha9, Pcdhga8, Pcdha4, Dscaml1, Cdh1, Nexn, Pecam1, Pcdh11x, Fat1, Ptprf, Bsg, Cntn5, Cdh8, Dsc1, Dsc2, Cdh5, Pcdha2, Prtg, Cdh16, Pcdhb3, Cdh4, Cadm4, Pik3cb,
Ceacam18, Nectin1, Nrcam, Fat3, Pcdha3, Cdh9, Pcdhb1, Pcdhga7, Nectin4, Pcdhb20, Pcdh9, Igsf9, Hmcn1, Fat2, Nectin2, Cdhr2, Cdh13, Cdh22, Pcdh19, Pcdhgb4, Amigo1, Robo2, Igsf11, Ceacam2, Cdh6,
Hmcn2, Icam5, Pcdh17, Plxnb3, Cdh17, Ceacam1, Nectin3, Pcdh20, Pcdhb7, Esam, Postn, Pcdhga9, Pcdhb12, Pcdhb14, Amigo2, Pcdhgc3, Pcdhga2, Pcdha8, Dsg2, Cdh2, Pcdhb11, Pcdhb13, Pcdha7, Cdh11, Cdh23,
Pcdha11, Pcdh12, Dsg1c, Pcdha5, Pcdh7, Cdh24, Cadm2, Pcdhga4, Clstn3, Pcdhgc4, Cdh12, Ptprm, Cdh26, Tgfbi, Pcdhga1, Fat4, Ptprt, Pcdhb5, Pcdha6, Pcdhgb6, Kirrel3, Dchs1, Pcdhb4

Exact source: GO:0007156
